Organism: Drosophila melanogaster
Source: Gene Ontology annotations
Aspect: biological process
Evidence codes: IBA biological aspect of ancestor; IEA electronic annotation; IMP mutant phenotype

Genes annotated directly (3):
- CG15237 (uncharacterized protein): involved in, IEA
- mad2 (mad2): involved in, IMP PMID:17417628
- CG3793 (uncharacterized protein): involved in, IBA

Further genes annotated to more specific terms (1):
- Mgtor (Megator)

GO term: regulation of mitotic cell cycle spindle assembly checkpoint
Any process that modulates the rate, frequency, or extent of the mitotic cell cycle spindle assembly checkpoint, a cell cycle checkpoint that delays the metaphase/anaphase transition of a mitotic nuclear division until the spindle is correctly assembled and chromosomes are attached to the spindle.
Identifier: GO:0090266
Parent terms: is a regulation of mitotic nuclear division; is a regulation of mitotic sister chromatid separation; is a regulation of mitotic metaphase/anaphase transition; is a regulation of mitotic sister chromatid segregation; is a regulation of mitotic spindle checkpoint
Regulates: regulates mitotic spindle assembly checkpoint signaling
Child terms with annotated genes: positive regulation of mitotic cell cycle spindle assembly checkpoint (1)
